Cell type: Distal Convoluted Tubule Cell Type 2, kidney
Species: Homo sapiens
Database: Human Reference Atlas ASCT+B tables
Located in: Distal Convolution
Organ: kidney
References: PMID:31249312, PMCID:PMC6597610; https://doi.org/10.1038/s41467-019-10861-2; PMID:32358040; https://doi.org/10.1681/ASN.2020010071

Gene markers (6):
- CALB1 (calbindin 1)
- HSD11B2 (hydroxysteroid 11-beta dehydrogenase 2)
- SCNN1G (sodium channel epithelial 1 subunit gamma)
- SLC12A3 (solute carrier family 12 member 3)
- SLC8A1 (solute carrier family 8 member A1)
- TRPV5 (transient receptor potential cation channel subfamily V member 5)

Protein markers (1):
SLC12A3
